# lipid tube assembly

Organism: Macaca mulatta
Source: Gene Ontology annotations
Aspect: biological process
Evidence codes: IEA electronic annotation

The aggregation, arrangement and bonding together of a set of macromolecules to form a macromolecular complex that contains a tube of lipid surrounded by a protein coat involved in membrane shaping of vesicle membranes as they fuse or undergo fission.

Genes annotated directly (2):
- BIN1 (bridging integrator 1): involved in, IEA
- SNX9 (sorting nexin 9): involved in, IEA

Identifier: GO:0060988
Synonyms: lipid tubulation
Parent terms: is a protein-lipid complex assembly
